Organism: Mus musculus
Source: miEAA, miRWalk GO mature

microRNAs (5):
- mmu-miR-124-3p
- mmu-miR-149-5p
- mmu-miR-19b-3p
- mmu-miR-24-3p
- mmu-miR-26a-5p

microRNA set: GO0050699 ww domain binding
